Organism: Homo sapiens
Source: Gene Ontology annotations
Aspect: molecular function
Evidence codes: TAS traceable author statement

Genes annotated directly (2):
- CYP39A1 (cytochrome P450 family 39 subfamily A member 1): enables, TAS
- CYP7B1 (cytochrome P450 family 7 subfamily B member 1): enables, TAS PMID:9802883; TAS

GO term: oxysterol 7-alpha-hydroxylase activity
Catalysis of the reaction: 7-oxocholesterol + H+ + NADPH = 7alpha-hydroxycholesterol + NADP+.
Identifier: GO:0008396
Parent terms: is a steroid 7-alpha-hydroxylase activity
